MEF2D (myocyte enhancer factor 2D)
Homo sapiens, ChEA3 tissue library, brain

Content: genes co-expressed with the factor in samples of this tissue

Co-expressed genes (300):
SLC6A17, KCNJ9, SYNGR1, STX1B, CLSTN1, CNTNAP1, SLC8A2, DLG4, IQSEC3, CBX7, SLC12A5, FAIM2, CPLX2, SCAMP5, PACSIN1, PHYHIP, EEF1A2, ATP1A1, CLSTN3, SIRPA, FBXO41, KIAA0513, KLC2, IQSEC2, TMEM151B,
ATP1A3, MINK1, RASGRF1, PPP2R2C, SLC17A7, RP5-1187M17.10, NDRG4, MAPK8IP3, JPH4, GAS7, NPTX1, CAMTA2, KNDC1, NCDN, GABBR1, RPH3A, SPOCK2, DMTN, CEP170B, KCNC3, STXBP1, CAMKK2, DNM1, DIRAS1, ADAM11,
TOM1L2, SEPTIN5, LYNX1, TPPP, KCNAB2, ATP6V1G2, GRK2, ATP2B2, JPH3, GRAMD1B, SLC6A7, SCN2B, PRKCG, BRSK1, ENO2, RAP1GAP2, SYP, IQSEC1, TLE5, NPTXR, SH3GL2, RUNDC3A, UNC5A, GNAO1, SPRYD3,
PPP2R5B, CDH22, PI4KA, CAMK2B, HCN2, SLC6A1, FAM131B, CALM3, PIP5K1C, FKBP8, GABRD, PITPNM3, SV2A, FBXL16, DGKZ, SNPH, SNAP91, KIF1A, SPTBN2, RAB3A, APBB1, THRA, GABARAPL1, KCNK1, MAPRE3,
SYN2, OGDHL, TUBB4A, NCS1, PRNP, CLIP3, NEURL1, RAP1GAP, SLC22A17, SYT7, HTR5A, CAMKK1, PRKAR1B, ABTB1, PPP3R1, TEF, ARF3, SYN1, BSN, ASPNAT, HPCAL4, AGAP2, HR, ARHGEF25, PTK2B,
SNAP25, ZBTB4, KIFC2, KIF5A, NGEF, ATP2A2, PPP1R16B, PPP1R9B, GOLGA7B, JADE2, TMEM59L, MADD, WBP2, PDZD4, PPFIA4, GPR162, TOLLIP, PRRT1, SHANK1, MGLL, COBL, RIMS3, BCL2L2, PNMA8B, MAP3K10,
AC255361.1, SRCIN1, IGSF8, NFIX, SULT4A1, MAPK8IP2, NRXN2, GRIN1, GDI1, DNAJB2, SCN1B, DLGAP3, RAB6B, PPFIA3, RNF112, PSD, YWHAH, MCF2L, PRRT2, DNAJC5, KLF9, ATP2B3, CACNA1I, SYNPO, EPB41L1,
LGI3, ATP6V0A1, SPTB, CRY2, PRKCZ, SLC60A1, SNCB, ALDOC, SLC25A23, MICAL2, ADORA1, MAPK8IP1, ABR, GIT1, CAMK2A, GALNT9, DIRAS2, CADM3, ITPK1, UNC13A, NDRG2, ZER1, VIPR1, RAB11FIP4, DCTN1,
ADGRL1, CKMT1B, ANKH, RUSC2, TMEM63C, SEMA3G, RAB11FIP5, KCNC1, ADGRB2, GRIN2C, DDN, AJM1, B3GAT1, LMTK3, NRN1, CHGB, DKK3, NR1D1, ARHGAP23, SPOCK1, TUBA4A, NIPAL3, TNK2, CA11, FAM163B,
THY1, HPCA, TMCC2, MTSS2, ARHGEF4, RAPGEFL1, TTBK1, B4GAT1, DAB2IP, NRGN, DLGAP1, CTSF, HID1, PLCH2, RTN1, AGAP3, ST6GALNAC6, CRTC1, NXPH3, ABHD8, PHF24, KCNH3, CD99L2, CEND1, BEGAIN,
NMNAT2, MT-ND2, CRHR1, PANX2, PRKCE, RCAN2, STX1A, NPTN, GALNT17, RTN3, NISCH, PDE2A, GABRG2, ZFYVE28, IDS, ZNF365, CPLX1, KCTD2, HLF, PLEKHM2, CPE, KLHDC3, CACNB1, FBXO44, EPHB6,
NAPA, MGAT3, NBL1, GRINA, HAPLN4, ATN1, VAMP2, PKD1, ABCA3, CDK5R2, ABCA2, OPCML, NSF, LMTK1, LRTM2, APLP1, RASD2, TNXB, RGS11, NDFIP1, SHISA7, CHRD, ABLIM3, PITPNM2, CTIF
